# brain glioblastoma multiforme

Organism: Homo sapiens
Source: Harmonizome dataset DISEASES Text-mining Gene-Disease Association Evidence Scores
Set type: disease
Association: gene-disease associations from automated text-mining of biomedical literature
Measurement: association by text-mining

Genes (23):
RHBDD1, NFKBIZ, BIK, CHMP2A, CASP9, ROCK1P1, CASP8, ROCK1, SFN, ATR, CASP3, PRKDC, FUS, H2AX, TNC, MMP7, GJA1, DNMT3B, MMP9, PROM1, NAT1, ATM, BIRC5
